ZNF841 (zinc finger protein 841)
Homo sapiens, ChEA3 tissue library, endocrine glands

Content: genes co-expressed with the factor in samples of this tissue

Co-expressed genes (300):
MAGEA2, MAGEA3, DGKE, AC002075.3, PAQR3, FOXD1, HIF1A, CTD-2540L5.9, MTND5P26, ZNF878, KLHL15, CHD1, FTH1P15, SMCR8, ETF1P2, MAGEA2B, BAGE2, COX6A1P2, MIMS1, MTND4P32, PPM1D, USP36, ADAM20, ADCY10, RP11-235P11.1,
ZNF844, RP11-18B3.2, ZBTB11, AGO3, RAB8B, MARK2P8, OR2W2P, ADM, MAPK6P3, SOCS4, RALGAPA1P1, FGF5, GNL2, NCR3LG1, MAGEC2, RP11-1070B7.3, THAP12P3, MEX3B, HES4, ZSCAN22, CBX5P1, C9orf153, AL022344.2, YOD1, SIRT1,
CSAG1, LCORL, ZNF805, ADAM20P3, GPNMB, RELT, SNIP1, AC004980.10, ZNF35, KCNJ14, RP11-59E19.3, GPR3, ZNF789, MORC4, CBL, SLC25A53, CBFA2T2, ARHGAP5, CTD-2561J22.2, ZNF680P1, RP5-864K19.6, DYRK3, RBM15, RP4-814D15.1, ZNF791,
PAGE5, RASAL2, CTD-2102P23.1, HDGFL1, IFRD1, PPP1R15A, PAXBP1, TRPC4, CSAG4, LRTM3, DNTTIP2, TAF9, RP11-156P1.2, FOXN2, CTBP2P8, SCML1, OR2W6P, POLR3D, NUFIP2, ZNF600, ZNF473, CTC-429C10.7, PPM1AP1, SLC19A2, CSAG2,
OR2B2, RP11-30H9.1, ZGRF1, STRIP2, TNFSF9, AMD1, CDK5R1, FEM1C, ZBTB43, SLC4A10, RLF, NFKBIB, PNP, PAGE2, WDR49, HMGB1P14, GABRQ, RP3-406C18.2, KLHL11, ADAM21, NPAT, MAGEA12, RP11-1070B7.2, TMED7-TICAM2, PDHA1P1,
PTGS2, CALCR, RP11-529H22.1, ATP6V1D, NEU1, ZNF695, MTCO3P19, PEAK1, MTATP6P19, ZNF264, TAF4B, RHEB, UBA52, RP11-814E24.1, HACD2, CELF1, ZNF433, NUP58, RP11-753G20.2, TUBB2A, ZNF887P, SPTY2D1, RP11-393I2.2, C2orf66, MTCYBP32,
RP11-272L13.4, GPC5, LSMEM1, INSYN2A, GPN2, SLC6A8, CFHR3, AC073091.2, GCNT1P2, HRK, MIPEPP1, RBL1, FBXL20, GARRE1, VCX3A, CTD-2114J12.1, SAMTOR, GUCY2F, MAFG, MAGEA5P, HMGN2P17, GEM, GAD2, RPL7AP65, FBXL18,
HELLS, NUP155, LAMP2, TOP3A, AC009784.4, EZH2, ZNF101, MCM7, RPS2P1, USP37, IRGQ, ZNF669, HEPACAM2, RIOK3, RAB3B, CD70, TFRC, SLC7A5P2, SS18L1, RP11-346C16.1, RP11-330M2.4, RNF114, YWHAG, RIMBP3C, MTND6P32,
RAD17P2, MED9, PLSCR2, KRT18P7, OTUD3, FRRS1, ZNF280A, RPL21P121, SMG1, ZNF625-ZNF20, KRT18P54, VCX3B, TYRO3P, RP11-959I15.1, ZNF654, TSC22D2, RPSAP52, ADNP2, STARD9, HYCC2, AOC2, RP5-1049G16.4, RPS5, ULBP3, PCDH10,
OR52E4, AC009022.1, GLA, FAM241A, MYSM1, NBPF26, RP11-447G11.1, UHRF2, TFPI2, CCDC142, RLIM, KLHL28, MTAPP1, MAPK6, KLHL26, ZNF367, RNF103-CHMP3, PUM1, RPL12P38, RBBP5, SRP72P2, HNRNPA1P68, ZNF57, TSSC2, ODC1,
SUCLA2P2, PDE12, RRAGD, TMEM38B, ARL5B, ZSWIM6, EPHA5, PEX13, RP11-109N23.5, ATF1P1, SIX4, LDLRAD3, OR2B6, SMURF1, GCNT7, MTCO2P19, KRTAP19-1, MYLK3, ZFHX3, RP11-757C15.4, MIA, CTD-2666L21.2, TMEM38A, EIF5A2, ZNF670,
VDAC1P12, BLOC1S6, RP11-22N12.2, ZNF441, GAPVD1, GTF2IP6, CCDC18, B3GNT5, WNT16, TET1P1, RP11-737O24.3, GNA13, BRI3, XRCC2, PWWP2A, PHB1P12, PAICSP1, AC009541.1, ZNF440, GJC1, AHR, EIF4A2P2, RP11-419C19.1, AC010240.2, OR2L1P
